# monovalent inorganic cation transport (GO:0015672)

Organism: Saccharomyces cerevisiae
Source: YeastEnrichr library GO Biological Process 2018
Set type: genes annotated to a Gene Ontology biological process

Genes (11):
MRX19, PFK1, MDM38, KHA1, ENA2, VPH1, ENA5, YLH47, VNX1, ENA1, PFK2
